Organism: Mus musculus
Source: Rat Genome Database disease ontology annotations
Evidence codes: IAGP association of genotype and phenotype; ISO sequence orthology

Genes annotated directly (1):
- Glis2 (GLIS family zinc finger 2): IAGP from MouseDO; ISO from CTD; ISO from OMIM; 1 more

Disease: nephronophthisis 7
A nephronophthisis that has material basis in homozygous mutation in the GLIS2 gene on chromosome 16p13.
Identifier: DOID:0111116
Synonyms: NPHP7
Parent terms: is a nephronophthisis
